Organism: Homo sapiens
Source: CellMarker 2.0
Tissue: Endoderm
Condition: normal

Marker genes (1):
- ISX (intestine specific homeobox): experiment (PMID 33106598)

Cell type: Midgut cell, Endoderm
Papers: Single-cell patterning and axis characterization in the murine and human definitive endoderm. Cell research 2020 (PMID 33106598)
